Relations of Homo sapiens SIRT5 in curated interaction databases, through Pathway Commons

SIRT5 interacts with AAR2 (BioGRID) [PMID 28515276]; ALDH18A1 (BioGRID) [PMID 35770730]; APP (BioGRID) [PMID 21832049]; AURKB (BioGRID) [PMID 31586073]; BAG6 (IntAct/BioGRID) [PMID 26496610]; BRD4 (BioGRID) [PMID 21555454]; CAPZB (BioGRID) [PMID 35271311]; CCNF (BioGRID) [PMID 33168699]; CDR2L (BioGRID) [PMID 33961781]; CIT (BioGRID) [PMID 31586073]; CKAP2L (BioGRID) [PMID 35271311]; CPLX3 (IntAct/BioGRID) [PMID 28514442, 33961781]; CS (BioGRID) [PMID 35770730]; CWC15 (IntAct/BioGRID) [PMID 26186194, 28514442, 33961781]; DDX39A (BioGRID) [PMID 32393512]; DMD (BioGRID) [PMID 33961781]; DOCK3 (BioGRID) [PMID 32203420]; ETFBKMT (BioGRID) [PMID 33961781]; GBP6 (IntAct/BioGRID) [PMID 28514442]; GHRL (BioGRID) [PMID 33961781]; GLS (BioGRID) [PMID 25700560, 30910998]; GYG2 (IntAct/BioGRID) [PMID 28514442, 33961781]; HADHA (IntAct/BioGRID) [PMID 30021884]; HBZ (IntAct/BioGRID) [PMID 28514442, 33961781]; HDLBP (BioGRID) [PMID 33961781].
SIRT5 interacts with HECW2 (BioGRID) [PMID 24163370]; HNRNPD (IntAct/BioGRID) [PMID 26496610]; HOXA4 (BioGRID) [PMID 33961781]; HOXA5 (BioGRID) [PMID 33961781]; HOXB5 (IntAct/BioGRID) [PMID 26186194, 28514442, 33961781]; HOXC5 (BioGRID) [PMID 33961781]; IDH2 (BioGRID) [PMID 34271087]; INS (BioGRID) [PMID 32457219]; MALSU1 (BioGRID) [PMID 33961781]; MPST (BioGRID) [PMID 35831314]; MYC (IntAct) [PMID 23217706]; PARP12 (BioGRID) [PMID 33961781]; PCCB (BioGRID) [PMID 33961781]; PCDH10 (BioGRID) [PMID 33961781]; PIH1D1 (BioGRID) [PMID 28515276]; PTK7 (BioGRID) [PMID 35831314]; RABL3 (IntAct/BioGRID) [PMID 28514442, 33961781]; RBM5 (BioGRID) [PMID 33961781]; RELA (BioGRID) [PMID 19135889]; SEMA4A (BioGRID) [PMID 33961781]; SGTB (IntAct/BioGRID) [PMID 26496610]; SHMT2 (BioGRID) [PMID 35770730]; SIRT3 (BioGRID) [PMID 17715127]; SNCG (BioGRID) [PMID 33961781]; SNX20 (BioGRID) [PMID 33961781].
SIRT5 interacts with SORT1 (IntAct/BioGRID) [PMID 26496610]; SP100 (BioGRID) [PMID 31753913]; TAL1 (BioGRID) [PMID 33961781]; THEM4 (IntAct/BioGRID) [PMID 28514442, 33961781]; TMEM184A (BioGRID) [PMID 33961781]; TRIM21 (BioGRID) [PMID 35770730]; TRIM67 (BioGRID) [PMID 36215168]; USP7 (BioGRID) [PMID 35770730]; VDR (BioGRID) [PMID 33961781]; WDFY1 (IntAct/BioGRID) [PMID 28514442, 33961781]; YBEY (IntAct/BioGRID) [PMID 28514442, 33961781]; ZMAT2 (BioGRID) [PMID 33961781]; ZNF776 (BioGRID) [PMID 33961781]; ZSCAN18 (BioGRID) [PMID 33961781].